Organism: Homo sapiens
Source: DSigDB
Evidence: text mining of abstracts

Genes named with it (2):
- DDR2 (discoidin domain receptor tyrosine kinase 2): PMID 20211650, 24747042, 20810757, 24961898, 22155911, 21078929
- TAF8 (TATA-box binding protein associated factor 8): PMID 24747042, 22155911, 21178503, 24047739, 22190713

Compound: penciclovir
